Organism: Saccharomyces cerevisiae S288C
Source: Gene Ontology annotations
Aspect: biological process
Evidence codes: IEA electronic annotation; IGI genetic interaction

Genes annotated directly (2):
- IPL1 (aurora kinase): acts upstream of or within, IGI with MEK1 PMID:37018287 | involved in, IEA
- MPS1 (serine/threonine/tyrosine protein kinase MPS1): acts upstream of or within, IGI with MEK1 PMID:37018287

GO term: meiotic spindle checkpoint signaling
A signal transduction process that contributes to a cell cycle checkpoint that delays the metaphase/anaphase transition of a meiotic nuclear division until the spindle is correctly assembled and that the chromosomes are attached to the spindle.
Identifier: GO:0044779
Synonyms: intracellular signal transduction involved in meiotic spindle checkpoint; intracellular signal transduction pathway involved in meiotic spindle checkpoint; intracellular signaling cascade involved in meiotic spindle checkpoint; intracellular signaling pathway involved in meiotic spindle checkpoint; meiotic spindle checkpoint
Parent terms: is a spindle checkpoint signaling; is a meiotic cell cycle checkpoint signaling; is a negative regulation of metaphase/anaphase transition of meiotic cell cycle
Child terms with annotated genes: meiotic spindle assembly checkpoint signaling (1)
